PMC3663490 F6
Homo sapiens, Enrichr library PFOCR Pathways 2023

Study: PMC3663490
Set type: genes read from a pathway figure of a published paper
Resource: https://pfocr.wikipathways.org/

Genes (14):
RB1, FANCG, FANCA, BRCA1, FANCD2, BRCA2, BLM, FANCE, MSH2, FANCC, CCND1, MRE11, FANCM, ATM
